thiamine pyrophosphate transmembrane transport
Gallus gallus, Gene Ontology annotations

The process in which thiamine pyrophosphate is transported across a membrane.

Identifier: GO:0030974
Synonyms: thiamin diphosphate transport; thiamin pyrophosphate transport; thiamine diphosphate transport; TPP transport
Parent terms: is a quaternary ammonium group transport; is a organophosphate ester transport; is a thiamine transmembrane transport
Aspect: biological process
Evidence codes: IBA biological aspect of ancestor; IEA electronic annotation

Genes annotated directly (1):
- SLC25A19 (solute carrier family 25 member 19): involved in, IBA; IEA
